# BCARD syndrome

Organism: Drosophila melanogaster
Source: Alliance of Genome Resources disease annotations
Evidence codes: IEA electronic annotation

A connective tissue disease characterized by bone abnormalities, including low bone mineral density, scoliosis, contractures of the fingers and other joints, prominent knees, and rare pathologic fractures; cataract and other ocular abnormalities, including high myopia, optically empty vitreous, and risk for retinal detachment; risk of arterial rupture due to vascular aneurysm or dissection; and sensorineural deafness that has material basis in homozygous or compound heterozygous mutation in the PLOD3 gene on chromosome 7q22.

Associated genes (1):
- Plod (procollagen lysyl hydroxylase): implicated via orthology, IEA based on PLOD3 (Hsa)

Identifier: DOID:0061197
Synonyms: BCARD; BONE ABNORMALITIES, CATARACT, ARTERIAL RUPTURE, AND DEAFNESS; bone fragility with contractures, arterial rupture, and deafness; LH3 Deficiency; Lysyl Hydroxylase 3 Deficiency; PLOD3-RELATED CONDITION
Parent terms: is a autosomal recessive disease; is a connective tissue disease; is a Contracture; is a Spontaneous Rupture
